# PMC3581799 F5

Organism: Homo sapiens
Source: Enrichr library PFOCR Pathways 2023
Set type: genes read from a pathway figure of a published paper
Resource: https://pfocr.wikipathways.org/

Genes (38):
- PTPRC (protein tyrosine phosphatase receptor type C)
- CXCL3 (C-X-C motif chemokine ligand 3)
- F13A1 (coagulation factor XIII A chain)
- NOS2 (nitric oxide synthase 2)
- CXCR2 (C-X-C motif chemokine receptor 2)
- CCL3 (C-C motif chemokine ligand 3)
- BCL2A1A
- FCGR3
- TNFRSF1B (TNF receptor superfamily member 1B)
- FCGR1A (Fc gamma receptor Ia)
- BCL2A1 (BCL2 related protein A1)
- FCGR1
- HCAR2 (hydroxycarboxylic acid receptor 2)
- SDC1 (syndecan 1)
- CCL3L3 (C-C motif chemokine ligand 3 like 3)
- CCL7 (C-C motif chemokine ligand 7)
- CLEC4E (C-type lectin domain family 4 member E)
- BCL2A1D
- BCL2A1B
- ITGB2 (integrin subunit beta 2)
- IL1B (interleukin 1 beta)
- CD36 (CD36 molecule (CD36 blood group))
- CXCL2 (C-X-C motif chemokine ligand 2)
- FCER1G (Fc epsilon receptor Ig)
- SLC11A1 (solute carrier family 11 member 1)
- GAL (galanin and GMAP prepropeptide)
- FCAR (Fc alpha receptor)
- ANPEP (alanyl aminopeptidase, membrane)
- TREM1 (triggering receptor expressed on myeloid cells 1)
- CCR1 (C-C motif chemokine receptor 1)
- ITGAX (integrin subunit alpha X)
- CCN1 (cellular communication network factor 1)
- NFKBIA (NFKB inhibitor alpha)
- SELL (selectin L)
- CLEC5A (C-type lectin domain containing 5A)
- S100A9 (S100 calcium binding protein A9)
- CSF3R (colony stimulating factor 3 receptor)
- FCGR2A (Fc gamma receptor IIa)

Study: PMC3581799
